Organism: Rattus norvegicus
Source: Gene Ontology annotations
Aspect: biological process
Evidence codes: IEA electronic annotation

Genes annotated directly (1):
- Fpgs (folylpolyglutamate synthase): involved in, IEA

Further genes annotated to more specific terms (18):
- Mthfr (methylenetetrahydrofolate reductase)
- Dhfr (dihydrofolate reductase)
- Mthfd1l (methylenetetrahydrofolate dehydrogenase (NADP+ dependent) 1-like)
- Atic (5-aminoimidazole-4-carboxamide ribonucleotide formyltransferase/IMP cyclohydrolase)
- Mthfd1-ps1 (methylenetetrahydrofolate dehydrogenase, cyclohydrolase and formyltetrahydrofolate synthetase 1, pseudogene 1)
- Sardh (sarcosine dehydrogenase)
- Folr1 (folate receptor alpha)
- Slc46a1 (solute carrier family 46 member 1)
- Dmgdh (dimethylglycine dehydrogenase)
- Mthfd1 (methylenetetrahydrofolate dehydrogenase, cyclohydrolase and formyltetrahydrofolate synthetase 1)
- Mthfd2l (methylenetetrahydrofolate dehydrogenase (NADP+ dependent) 2-like)
- Shmt1 (serine hydroxymethyltransferase 1)
- Mthfd2 (methylenetetrahydrofolate dehydrogenase (NADP+ dependent) 2, methenyltetrahydrofolate cyclohydrolase)
- Shmt2 (serine hydroxymethyltransferase 2)
- Gch1 (GTP cyclohydrolase 1)
- Tyms (thymidylate synthetase)
- Mthfs (methenyltetrahydrofolate synthetase)
- Aldh1l1 (aldehyde dehydrogenase 1 family, member L1)

GO term: folic acid-containing compound biosynthetic process
The chemical reactions and pathways resulting in the formation of folic acid and its derivatives.
Identifier: GO:0009396
Synonyms: folate and derivative biosynthesis; folate and derivative biosynthetic process; folate-containing compound biosynthesis; folate-containing compound biosynthetic process; folic acid and derivative biosynthesis; folic acid and derivative biosynthetic process
Parent terms: is a folic acid-containing compound metabolic process; is a modified amino acid biosynthetic process; is a pteridine-containing compound biosynthetic process
Child terms with annotated genes: tetrahydrofolate biosynthetic process (18); tetrahydrofolylpolyglutamate biosynthetic process (1)
